Organism: Danio rerio
Source: FishEnrichr library GO Biological Process GeneRIF Predicted zscore
Set type: genes predicted for the term from their co-expression with genes already linked to it

Genes (97):
- adgrg6 (adhesion G protein-coupled receptor G6)
- nog2 (noggin 2)
- loxl3b (lysyl oxidase like 3b)
- tgfb3 (transforming growth factor, beta 3)
- s1pr1 (sphingosine-1-phosphate receptor 1)
- pdgfra (platelet-derived growth factor receptor, alpha polypeptide)
- col4a5 (collagen type IV alpha 5 chain)
- hey1 (hes related family bHLH transcription factor with YRPW motif 1)
- bmp2a (bone morphogenetic protein 2a)
- and2 (actinodin2)
- sparc (secreted protein, acidic, cysteine-rich (osteonectin))
- tp63 (tumor protein p63)
- inppl1a (inositol polyphosphate phosphatase like 1a)
- foxc1b (forkhead box C1b)
- fbln1 (fibulin 1)
- prdm5 (PR domain containing 5)
- serpinh1b (serpin peptidase inhibitor, clade H (heat shock protein 47), member 1b)
- abcc6a (ATP binding cassette subfamily C member 6a)
- fgfrl1b (fibroblast growth factor receptor like 1b)
- col1a1b (collagen, type I, alpha 1b)
- egfl6 (EGF like domain multiple 6)
- sdc2 (syndecan 2)
- aqp3a (aquaporin 3a)
- mmp14b (matrix metallopeptidase 14b (membrane-inserted))
- col2a1b (collagen, type II, alpha 1b)
- srgap2 (SLIT-ROBO Rho GTPase activating protein 2)
- col10a1a (collagen, type X, alpha 1a)
- wnt5a (wingless-type MMTV integration site family, member 5a)
- gna12a (G protein subunit alpha 12a)
- itgb1a (integrin subunit beta 1a)
- gli2a (GLI family zinc finger 2a)
- crabp2a (cellular retinoic acid binding protein 2, a)
- quob (quattro b)
- sp9 (sp9 transcription factor)
- jag1b (jagged canonical Notch ligand 1b)
- wnt16 (wingless-type MMTV integration site family, member 16)
- ednraa (endothelin receptor type Aa)
- col4a6 (collagen, type IV, alpha 6)
- lamb1a (laminin subunit beta 1a)
- pard6gb (par-6 family cell polarity regulator gamma b)
- klf6a (KLF transcription factor 6a)
- meis1b (Meis homeobox 1 b)
- hes1 (hes family bHLH transcription factor 1)
- fgfr2 (fibroblast growth factor receptor 2)
- mdka (midkine a)
- wnt5b (wingless-type MMTV integration site family, member 5b)
- sulf1 (sulfatase 1)
- net1 (neuroepithelial cell transforming 1)
- sox5 (SRY-box transcription factor 5)
- mmp2 (matrix metallopeptidase 2)
- creb3l2 (cAMP responsive element binding protein 3 like 2)
- dlx5a (distal-less homeobox 5a)
- fzd2 (frizzled class receptor 2)
- ism1 (isthmin 1)
- cdon (cell adhesion associated, oncogene regulated)
- slit3 (slit homolog 3 (Drosophila))
- twist3 (twist3)
- and1 (actinodin1)
- tbx1 (T-box transcription factor 1)
- fras1 (Fraser extracellular matrix complex subunit 1)
- sox9a (SRY-box transcription factor 9a)
- cldnb (claudin b)
- yap1 (Yes1 associated transcriptional regulator)
- atoh8 (atonal bHLH transcription factor 8)
- frem2a (FRAS1 related extracellular matrix 2a)
- hapln1a (hyaluronan and proteoglycan link protein 1a)
- col18a1a (collagen type XVIII alpha 1 chain a)
- itga8 (integrin subunit alpha 8)
- sfrp2 (secreted frizzled-related protein 2)
- six1b (SIX homeobox 1b)
- ccdc80 (coiled-coil domain containing 80)
- smad1 (SMAD family member 1)
- cav1 (caveolin 1)
- kremen1 (kringle containing transmembrane protein 1)
- prdm1a (PR domain containing 1a, with ZNF domain)
- lum (lumican)
- dlx3b (distal-less homeobox 3b)
- plod1a (procollagen-lysine, 2-oxoglutarate 5-dioxygenase 1a)
- col2a1a (collagen, type II, alpha 1a)
- adgra2 (adhesion G protein-coupled receptor A2)
- vwa2 (von Willebrand factor A domain containing 2)
- boc (BOC cell adhesion associated, oncogene regulated)
- hmcn2 (hemicentin 2)
- col11a2 (collagen, type XI, alpha 2)
- dusp6 (dual specificity phosphatase 6)
- ackr3b (atypical chemokine receptor 3b)
- col1a1a (collagen, type I, alpha 1a)
- shha (sonic hedgehog signaling molecule a)
- wls (Wnt ligand secretion mediator)
- col12a1a (collagen, type XII, alpha 1a)
- pax9 (paired box 9)
- frem3 (Fras1 related extracellular matrix 3)
- col12a1b (collagen, type XII, alpha 1b)
- vap (vascular associated protein)
- mmp14a (matrix metallopeptidase 14a (membrane-inserted))
- sema3d (sema domain, immunoglobulin domain (Ig), short basic domain, secreted, (semaphorin) 3D)
- tfap2a (transcription factor AP-2 alpha)

Gene set: tendon development (GO:0035989)
